# Lupus Nephritis

Organism: Homo sapiens
Source: Enrichr library PhenGenI Association 2021
Set type: genes mapped to variants associated with a trait
Resource: https://www.ncbi.nlm.nih.gov/gap/phegeni

Genes (45):
TMX1, RPL31P11, BARX2, GSX2, RNA5SP374, HSP90AA6P, TRIM9, RPS3AP46, ME2P1, RPL22P13, HIVEP3, PRPF18, RPL35AP19, HCG27, PDK1P1, ARMH4, SNTB1, ATG4C, UQCRFS1P3, HIPK2, MTCO3P1, SCARB1, LINC00466, FCRLA, CRB1,
ID4, NIN, KIZ, PGAM1P1, SRRM4, TSBP1, EPHA5, LINC01019, MIR6082, EPHX1, ACTBL2, LOC101928984, HLA-DQB1, CAMK1D, EFL1P2, OR7E31P, MIR5580, CCDC38, SLC5A11, IL6RP1
